Organism: Homo sapiens
Source: miEAA, GO Annotations indirect mature

microRNAs (11):
hsa-miR-100-5p, hsa-miR-148b-3p, hsa-miR-155-5p, hsa-miR-181a-5p, hsa-miR-4261, hsa-miR-484, hsa-miR-548av-3p, hsa-miR-548g-3p, hsa-miR-615-3p, hsa-miR-769-5p, hsa-miR-875-3p

microRNA set: dosage compensation (GO:0007549)
